microRNA set: mir-5583
Species: Homo sapiens
Database: miEAA, miRBase Family precursor

microRNAs (2):
hsa-mir-5583-2, hsa-mir-5583-1
